Organism: Homo sapiens
Source: Probes & Drugs

Targets (4):
- CYP2C19 (cytochrome P450 family 2 subfamily C member 19): biochemical pActivity 6.35
- CYP2C9 (cytochrome P450 family 2 subfamily C member 9): biochemical pActivity 6.65
- CYP3A4 (cytochrome P450 family 3 subfamily A member 4): biochemical pActivity 5.4
- MAPT (microtubule associated protein tau): biochemical pActivity 4.97

Compound: PD227348
